Organism: Homo sapiens
Source: Harmonizome dataset TISSUES Text-mining Tissue Protein Expression Evidence Scores
Set type: tissue
Association: protein-tissue associations from automated text-mining of biomedical literature
Measurement: association by text-mining

Genes (315):
CRP, MS4A2, ALB, PFN4, AGAP3, PFN2, PFN1, CD79A, MMD, FN1, NRL, LYZ, ACP3, LTF, CST3, MB, FTH1, FTL, CSN1S1, LAMP1, STX2, NDUFA5, MPO, GUSB, CNDP2,
ITGAM, ST8SIA2, TNF, TF, B2M, CD4, STX1A, CD63, CAT, CTSD, LAMP2, TES, SERPINC1, COX7C, FLYWCH1, SCGB1A1, FDPS, PLG, CSF2, OR2B2, LPO, TSPO, SOD2, VWF, MRC1,
KLHL27, NALF2, SAA1, FUT2, ALPG, IL1B, ALPL, ALPP, EEA1, MMGT1, DECR1, LAP3, IL6, OPRPN, F2, FAM3C, ZMYM2, CR1, SUMF2, PRG4, MGAT4C, ICAM1, SERPINA2, RAB22A, SEBOX,
DNAH8, PRSS21, SPAG7, TMC6, SRP19, PDC, MGAM, EDA, QPCT, P4HTM, C1QL3, FCGR1A, AFP, ANXA5, MPV17L, CPVL, CD68, IL1A, SERPINF2, MUSTN1, TFRC, EXTL3, CLEC7A, FLOT1, HCK,
UBR5, CD86, ITGA2, SEPTIN11, DIABLO, RILP, GJB6, CD83, PNMT, SRP14, INS, SKAP2, FCGR3A, CBR4, NUDT5, CDC42EP5, CD80, IMMT, FARSA, HPR, POLR1A, SYNRG, SCARB2, F3, TGFB1,
NIPSNAP1, SCARB1, ITGAL, CD36, IL13RA2, KNG1, FUT4, STX12, AGFG2, TH, SERPING1, IL31RA, TAC1, HP, PDCL, CALM3, CALM2, CALM1, ARHGAP44, DBH, TAF1, PTPRC, OSBPL3, LIPA, NT5E,
C5AR1, C1S, HMGA1, CELA3B, BEND3, INTS11, APOB, CD9, CCL3, HLA-A, TSKU, AKAP13, CDIPT, ELANE, C1QB, SRP54, DHPS, RAB7A, CPE, TRIM37, TLR2, FCER2, PTBP2, CDC42, CTSH,
FLG, ITGA2B, RNF112, TG, PRRC2A, DTNA, BCAS2, OTOR, CTSS, ALK, G6PD, CASD1, TCN2, HLA-DQB3, RAB5C, AFF2, PIK3C3, GGT1, F8, ZFYVE9, FOS, SEPTIN5, ZNF346, PFDN4, NUCKS1,
MMUT, SELL, P2RX7, ERF, RNASE3, IL2, LGALS3, LARS1, SLC25A31, HLA-DRB1, OVGP1, VPS13D, PF4, PLPP1, AMPD2, PROS1, TUBA4A, RAC3, PPP1R14A, RAC1, FGR, BCAS1, PMVK, C1R, ODF2,
MASP1, AHSG, OXSM, SNHG12, COBL, ARSI, LTA, HCCAT5, SLC75A1, MVK, VTI1B, INA, HSP90AA1, FCSK, A2M, STX3, HLA-B, LIM2, RPE65, ARMC9, DNASE1L1, SLC11A1, VAMP3, GGT2P, EYA4,
SELP, SERPINA4, PSG9, RNF19B, MAPK6, ARFGEF2, FBXO42, POLG2, TPI1, RICTOR, CD40, BIN3, CALCA, AVEN, GLB1, PPAN, SCGB3A2, IQGAP2, CELA1, HCRTR2, M6PR, CPSF3, SERPINE1, BTNL2, NPFF,
GRIK2, THBD, CHURC1, ALDH4A1, EXOC7, NCR3, CLEC3A, MERTK, PIGG, CYP4V2, RBPJL, HLA-C, IL4, SLC6A6, ANXA2, MMAB, ACP2, CXCL8, ARHGAP5, SCP2, AK1, LPAR5, PARP14, SGPL1, CSH1,
POMC, PLAUR, CLEC2B, NME3, NME4, CLEC10A, ITGAX, COASY, CTRB2, LCK, APOH, TLR4, LPP, PRSS58, RLBP1

Gene list: laticifer
A plant cell or vessel that contains latex. (BRENDA Tissue and Enzyme Source Ontology, BTO_0000712)
